KEGG_MEDICUS_PATHOGEN_HTLV_1_TAX_TO_P21_CELL_CYCLE_G1_S
Homo sapiens, MSigDB 2026.2.Hs, KEGG MEDICUS pathways

Pathway Definition from KEGG: TAX -| TP53 => CDKN1A -| (CDK2+CCNE) -> RB1 // E2F. HTLV-1 Tax to p21-cell cycle G1/S. Pathway ID: N00497. Pathway type: Pathogen. Pathway class: nt06160 Human T-cell leukemia virus 1 (HTLV-1).

Exact source: N00497

Members (9):
E2F2, CDK2, RB1, TP53, CDKN1A, E2F1, CCNE2, E2F3, CCNE1
